Compound: TILARGININE
Species: Homo sapiens
Database: Probes & Drugs

Targets (9):
- CYP1A2 (cytochrome P450 family 1 subfamily A member 2): biochemical pActivity 4.5
- NOS1 (nitric oxide synthase 1): inhibitor; biochemical pActivity 6.08; cellular pActivity 6.02
- CYP2C19 (cytochrome P450 family 2 subfamily C member 19): biochemical pActivity 4.8
- AMPC: biochemical pActivity 4.05
- PTGES (prostaglandin E synthase): biochemical pActivity 4.53
- NOS2 (nitric oxide synthase 2): inhibitor; biochemical pActivity 6.07; cellular pActivity 6.52
- MEN1 (menin 1): biochemical pActivity 4.85
- KMT2A (lysine methyltransferase 2A): biochemical pActivity 4.85
- NOS3 (nitric oxide synthase 3): inhibitor, modulator; biochemical pActivity 6.4; cellular pActivity 6.36
